Ganglioside GD1b (d18:1/16:0)
Homo sapiens, Harmonizome dataset HMDB Metabolites of Enzymes

Link: http://www.hmdb.ca/metabolites/HMDB11824
Set type: metabolite
Association: protein-metabolite associations by manual literature curation
Measurement: association by literature curation

Genes (39):
- B3GALT5 (beta-1,3-galactosyltransferase 5)
- B3GNT5 (UDP-GlcNAc:betaGal beta-1,3-N-acetylglucosaminyltransferase 5)
- CD1A (CD1a molecule)
- CD1B (CD1b molecule)
- CD1C (CD1c molecule)
- CD1D (CD1d molecule)
- CD1E (CD1e molecule)
- CPTP (ceramide-1-phosphate transfer protein)
- GBA2 (glucosylceramidase beta 2)
- GBGT1 (globoside alpha-1,3-N-acetylgalactosaminyltransferase 1 (FORS blood group))
- GLTP (glycolipid transfer protein)
- GLTPD2 (glycolipid transfer protein domain containing 2)
- GM2A (ganglioside GM2 activator)
- GPAA1 (glycosylphosphatidylinositol anchor attachment 1)
- LBP (lipopolysaccharide binding protein)
- NPC2 (NPC intracellular cholesterol transporter 2)
- PIGA (phosphatidylinositol glycan anchor biosynthesis class A)
- PIGB (phosphatidylinositol glycan anchor biosynthesis class B)
- PIGC (phosphatidylinositol glycan anchor biosynthesis class C)
- PIGF (phosphatidylinositol glycan anchor biosynthesis class F)
- PIGG (phosphatidylinositol glycan anchor biosynthesis class G (EMM blood group))
- PIGH (phosphatidylinositol glycan anchor biosynthesis class H)
- PIGK (phosphatidylinositol glycan anchor biosynthesis class K)
- PIGL (phosphatidylinositol glycan anchor biosynthesis class L)
- PIGM (phosphatidylinositol glycan anchor biosynthesis class M)
- PIGN (phosphatidylinositol glycan anchor biosynthesis class N)
- PIGO (phosphatidylinositol glycan anchor biosynthesis class O)
- PIGP (phosphatidylinositol glycan anchor biosynthesis class P)
- PIGQ (phosphatidylinositol glycan anchor biosynthesis class Q)
- PIGS (phosphatidylinositol glycan anchor biosynthesis class S)
- PIGT (phosphatidylinositol glycan anchor biosynthesis class T)
- PIGU (phosphatidylinositol glycan anchor biosynthesis class U)
- PIGV (phosphatidylinositol glycan anchor biosynthesis class V)
- PIGW (phosphatidylinositol glycan anchor biosynthesis class W)
- PIGX (phosphatidylinositol glycan anchor biosynthesis class X)
- PIGY (phosphatidylinositol glycan anchor biosynthesis class Y)
- PIGZ (phosphatidylinositol glycan anchor biosynthesis class Z (Gwada blood group))
- PLEKHA8 (pleckstrin homology domain containing A8)
- PLEKHA8P1 (pleckstrin homology domain containing A8 pseudogene 1)
